Organism: Danio rerio
Source: Alliance of Genome Resources disease annotations
Evidence codes: IC inferred by curator; IEA electronic annotation; TAS traceable author statement

Associated genes (7):
- chd8 (chromodomain helicase DNA binding protein 8): implicated via orthology, IEA based on chd-7 (Cel), kis (Dme)
- chd7 (chromodomain helicase DNA binding protein 7): implicated, TAS PMID:27418670; TAS PMID:29660852; TAS PMID:22363697; 17 more | implicated via orthology, IEA based on CHD7 (Hsa), Chd7 (Mmu)
- sema3e (sema domain, immunoglobulin domain (Ig), short basic domain, secreted, (semaphorin) 3E): implicated, IC PMID:31464029
- tp53 (tumor protein p53): implicated via orthology, IEA based on Trp53 (Mmu)
- chd6 (chromodomain helicase DNA binding protein 6): implicated via orthology, IEA based on chd-7 (Cel), kis (Dme)
- chd2 (chromodomain helicase DNA binding protein 2): implicated via orthology, IEA based on Chd2 (Mmu)
- chd9 (chromodomain helicase DNA binding protein 9): implicated via orthology, IEA based on chd-7 (Cel), kis (Dme)

Disease: CHARGE syndrome
A syndrome that is characterized by a pattern of congenital anomalies including choanal atresia and malformations of the heart, inner ear, and retina.
Identifier: DOID:0050834
Synonyms: CHARGE association; CHARGE Association--Coloboma, Heart Anomaly, Choanal Atresia, Retardation, Genital and Ear Anomalies; CHARGE Associations; CHARGE Syndromes; CHD7-RELATED CHARGE SYNDROME; familial CHARGE syndrome
Parent terms: is a syndrome; is a Multiple Abnormalities
